Organism: Rattus norvegicus
Source: Rat Genome Database disease ontology annotations
Evidence codes: ISO sequence orthology

Genes annotated directly (132):
- Abcb6 (ATP binding cassette subfamily B member 6): ISO from ClinVar PMID:25741868
- Acot9 (acyl-CoA thioesterase 9): ISO from ClinVar PMID:25741868
- Actn4 (actinin alpha 4): ISO from ClinVar PMID:25741868
- Ada (adenosine deaminase): ISO from ClinVar PMID:28492532
- Adamts10 (ADAM metallopeptidase with thrombospondin type 1 motif, 10): ISO from ClinVar PMID:25741868
- Aebp1 (AE binding protein 1): ISO from ClinVar PMID:25741868
- Aldh7a1 (aldehyde dehydrogenase 7 family, member A1): ISO from ClinVar PMID:25741868
- Ap2s1 (adaptor related protein complex 2 subunit sigma 1): ISO from ClinVar PMID:24033266
- Ap5z1 (adaptor related protein complex 5 subunit zeta 1): ISO from ClinVar PMID:25741868
- Arl13b (ARF like GTPase 13B): ISO from ClinVar PMID:25741868
- Auh (AU RNA binding methylglutaconyl-CoA hydratase): ISO from ClinVar PMID:25741868
- Birc2 (baculoviral IAP repeat-containing 2): ISO from ClinVar PMID:25741868
- Brd2 (bromodomain containing 2): ISO from ClinVar PMID:28492532
- C2cd3 (C2 domain containing 3 centriole elongation regulator): ISO from ClinVar PMID:25741868
- C3 (complement C3): ISO from ClinVar PMID:25741868
- Cacna1h (calcium voltage-gated channel subunit alpha1 H): ISO from ClinVar PMID:25741868
- Cbs (cystathionine beta synthase): ISO from ClinVar PMID:25741868
- Cd101 (CD101 molecule): ISO from ClinVar PMID:25741868
- Cd247 (Cd247 molecule): ISO from ClinVar PMID:17170122
- Cdh2 (cadherin 2): ISO from ClinVar PMID:25741868
- Cep104 (centrosomal protein 104): ISO from ClinVar PMID:25741868
- Cep164 (centrosomal protein 164): ISO from ClinVar PMID:25741868
- Cep41 (centrosomal protein 41): ISO from ClinVar PMID:28492532
- Cep63 (centrosomal protein 63): ISO from ClinVar PMID:18414213
- Clcn2 (chloride voltage-gated channel 2): ISO from ClinVar PMID:25741868
- Clpb (ClpB family mitochondrial disaggregase): ISO from ClinVar PMID:25741868
- Coasy (Coenzyme A synthase): ISO from ClinVar PMID:25741868
- Cog2 (component of oligomeric golgi complex 2): ISO from ClinVar PMID:25741868
- Col4a1 (collagen type IV alpha 1 chain): ISO from ClinVar PMID:25741868
- Col4a2 (collagen type IV alpha 2 chain): ISO from ClinVar PMID:22209247
- Col9a3 (collagen type IX alpha 3 chain): ISO from ClinVar PMID:25741868
- Cplane1 (ciliogenesis and planar polarity effector complex subunit 1): ISO from ClinVar PMID:25741868
- Cpt2 (carnitine palmitoyltransferase 2): ISO from ClinVar PMID:10090476
- Csmd3 (CUB and Sushi multiple domains 3): ISO from ClinVar PMID:25741868
- Ctrc (chymotrypsin C): ISO from ClinVar PMID:25741868
- Cwf19l1 (CWF19 like cell cycle control factor 1): ISO from ClinVar PMID:25741868
- Cyb5a (cytochrome b5 type A): ISO from ClinVar PMID:25741868
- Dcstamp (dendrocyte expressed seven transmembrane protein): ISO from ClinVar PMID:25741868
- Dctn1 (dynactin subunit 1): ISO from ClinVar PMID:19506225
- Dll1 (delta like canonical Notch ligand 1): ISO from ClinVar PMID:25741868
- Dmd (dystrophin): ISO from ClinVar PMID:18583217
- Dnah11 (dynein, axonemal, heavy chain 11): ISO from ClinVar PMID:24033266
- Dnajb11 (DnaJ heat shock protein family (Hsp40) member B11): ISO from ClinVar PMID:25741868
- Dnajc13 (DnaJ heat shock protein family (Hsp40) member C13): ISO from ClinVar PMID:25741868
- Dnajc21 (DnaJ heat shock protein family (Hsp40) member C21): ISO from ClinVar PMID:25741868
- Dnase1l3 (deoxyribonuclease 1L3): ISO from ClinVar PMID:25741868
- Dpagt1 (dolichyl-phosphate N-acetylglucosaminephosphotransferase 1): ISO from ClinVar PMID:25741868
- Elmod3 (ELMO domain containing 3): ISO from ClinVar PMID:25741868
- Eng (endoglin): ISO from ClinVar PMID:24033266
- Eogt (EGF domain specific O-linked N-acetylglucosamine transferase): ISO from ClinVar PMID:25741868
- Eps8 (EGFR pathway substrate 8, signaling adaptor): ISO from ClinVar PMID:24033266
- Fars2 (phenylalanyl-tRNA synthetase 2, mitochondrial): ISO from ClinVar PMID:28492532
- Fastkd2 (FAST kinase domains 2): ISO from ClinVar PMID:17576681
- Fbn2 (fibrillin 2): ISO from ClinVar PMID:18414213
- Fig4 (FIG4 phosphoinositide 5-phosphatase): ISO from ClinVar PMID:25741868
- Ftcd (formimidoyltransferase cyclodeaminase): ISO from ClinVar PMID:25741868
- Gpt2 (glutamic--pyruvic transaminase 2): ISO from ClinVar PMID:25741868
- Gsn (gelsolin): ISO from ClinVar PMID:25741868
- Hadhb (hydroxyacyl-CoA dehydrogenase trifunctional multienzyme complex subunit beta): ISO from ClinVar PMID:25741868
- Ift81 (intraflagellar transport 81): ISO from ClinVar PMID:25741868
- Ints11 (integrator complex subunit 11): ISO from ClinVar PMID:25741868
- Irf7 (interferon regulatory factor 7): ISO from ClinVar PMID:25741868
- Itga7 (integrin subunit alpha 7): ISO from ClinVar PMID:24033266
- Katnip (katanin interacting protein): ISO from ClinVar PMID:25741868
- Lama1 (laminin subunit alpha 1): ISO from ClinVar PMID:25668194
- Lama2 (laminin subunit alpha 2): ISO from ClinVar PMID:12552556
- Lama5 (laminin subunit alpha 5): ISO from ClinVar PMID:25741868
- Lamb2 (laminin subunit beta 2): ISO from ClinVar PMID:25741868
- Lamc3 (laminin subunit gamma 3): ISO from ClinVar PMID:25741868
- Ldlr (low density lipoprotein receptor): ISO from ClinVar PMID:12730724
- Lyst (lysosomal trafficking regulator): ISO from ClinVar PMID:25741868
- Man1b1 (mannosidase, alpha, class 1B, member 1): ISO from ClinVar PMID:25741868
- Mat1a (methionine adenosyltransferase 1A): ISO from ClinVar PMID:28492532
- Mocs1 (molybdenum cofactor synthesis 1): ISO from ClinVar PMID:28492532
- Myh14 (myosin heavy chain 14): ISO from ClinVar PMID:24033266
- Myh7 (myosin heavy chain 7): ISO from ClinVar PMID:24033266
- Myo9b (myosin IXb): ISO from ClinVar PMID:25741868
- Nbea (neurobeachin): ISO from ClinVar PMID:25741868
- Ndufa9 (NADH:ubiquinone oxidoreductase subunit A9): ISO from ClinVar PMID:28492532
- Ndufaf3 (NADH:ubiquinone oxidoreductase complex assembly factor 3): ISO from ClinVar PMID:25741868
- Ndufv3 (NADH:ubiquinone oxidoreductase subunit V3): ISO from ClinVar PMID:24033266
- Nfatc1 (nuclear factor of activated T-cells 1): ISO from ClinVar PMID:25741868
- Nipbl (NIPBL, cohesin loading factor): ISO from ClinVar PMID:15318302
- Nprl3 (NPR3-like, GATOR1 complex subunit): ISO from ClinVar PMID:25741868
- P3h1 (prolyl 3-hydroxylase 1): ISO from ClinVar PMID:25741868
- Pacs2 (phosphofurin acidic cluster sorting protein 2): ISO from ClinVar PMID:25741868
- Pdss1 (decaprenyl diphosphate synthase subunit 1): ISO from ClinVar PMID:25741868
- Pgap1 (post-GPI attachment to proteins inositol deacylase 1): ISO from ClinVar PMID:25741868
- Phka1 (phosphorylase kinase regulatory subunit alpha 1): ISO from ClinVar PMID:17576681
- Phkg2 (phosphorylase kinase catalytic subunit gamma 2): ISO from ClinVar PMID:28492532
- Pign (phosphatidylinositol glycan anchor biosynthesis, class N): ISO from ClinVar PMID:25741868
- Pigt (phosphatidylinositol glycan anchor biosynthesis, class T): ISO from ClinVar PMID:25741868
- Plcg2 (phospholipase C, gamma 2): ISO from ClinVar PMID:25741868
- Pnkp (polynucleotide kinase 3'-phosphatase): ISO from ClinVar PMID:20118933
- Polr3a (RNA polymerase III subunit A): ISO from ClinVar PMID:25741868
- Por (cytochrome p450 oxidoreductase): ISO from ClinVar PMID:28492532
- Ppib (peptidylprolyl isomerase B): ISO from ClinVar PMID:25741868
- Prkg1 (protein kinase cGMP-dependent 1): ISO from ClinVar PMID:25741868
- Ptpro (protein tyrosine phosphatase, receptor type, O): ISO from ClinVar PMID:25741868
- Rnaseh2c (ribonuclease H2, subunit C): ISO from ClinVar PMID:25500883
- Rpgr (retinitis pigmentosa GTPase regulator): ISO from ClinVar PMID:24033266
- Rpgrip1l (Rpgrip1-like): ISO from ClinVar PMID:18414213
- Rps29 (ribosomal protein S29): ISO from ClinVar PMID:25741868
- Scarb1 (scavenger receptor class B, member 1): ISO from ClinVar PMID:25741868
- Scn2a (sodium voltage-gated channel alpha subunit 2): ISO from ClinVar PMID:25741868
- Sec24d (SEC24 homolog D, COPII component): ISO from ClinVar PMID:25741868
- Serpina7 (serpin family A member 7): ISO from ClinVar PMID:25741868
- Sik1 (salt-inducible kinase 1): ISO from ClinVar PMID:25741868
- Slc25a46 (solute carrier family 25, member 46): ISO from ClinVar PMID:25741868
- Smarcal1 (SNF2 related chromatin remodeling annealing helicase 1): ISO from ClinVar PMID:25741868
- Sp110 (SP110 nuclear body protein): ISO from ClinVar PMID:25741868
- Spata16 (spermatogenesis associated 16): ISO from ClinVar PMID:25741868
- Syne1 (spectrin repeat containing nuclear envelope protein 1): ISO from ClinVar PMID:25401298
- Tafazzin (tafazzin, phospholipid-lysophospholipid transacylase): ISO from ClinVar PMID:17576681
- Taldo1 (transaldolase 1): ISO from ClinVar PMID:25741868
- Tcf3 (transcription factor 3): ISO from ClinVar PMID:25741868
- Tcof1 (treacle ribosome biogenesis factor 1): ISO from ClinVar PMID:25741868
- Tia1 (TIA1 cytotoxic granule-associated RNA binding protein): ISO from ClinVar PMID:25741868
- Tnxb (tenascin XB): ISO from ClinVar PMID:24033266
- Tor1aip1 (torsin 1A interacting protein 1): ISO from ClinVar PMID:25741868
- Tp53 (tumor protein p53): ISO from CTD; ISO from OMIM; ISO from ClinVar PMID:10411893; 1 more
- Trappc9 (trafficking protein particle complex subunit 9): ISO from ClinVar PMID:25741868
- Triobp (TRIO and F-actin binding protein): ISO from ClinVar PMID:25741868
- Tsc2 (TSC complex subunit 2): ISO from ClinVar PMID:24033266
- Ubr4 (ubiquitin protein ligase E3 component n-recognin 4): ISO from ClinVar PMID:25741868
- Unc13a (unc-13 homolog A): ISO from ClinVar PMID:25741868
- Vars2 (valyl-tRNA synthetase 2, mitochondrial): ISO from ClinVar PMID:16199547
- Vps35 (VPS35 retromer complex component): ISO from ClinVar PMID:25741868
- Whrn (whirlin): ISO from ClinVar PMID:24033266
- Ylpm1 (YLP motif containing 1): ISO from ClinVar PMID:25741868
- Zfhx3 (zinc finger homeobox 3): ISO from ClinVar PMID:25741868
- Zfyve26 (zinc finger FYVE-type containing 26): ISO from ClinVar PMID:25741868

Genes annotated directly: ISO from ClinVar (373):
Lekr1, Ckap5, Elfn1, Endov, Matr3, Cep295, Slc2a3, Cox5a, Soat1, Pecr, Notch4, Anapc4, Ern1, Hexd, Tbc1d25, Kif20b, Gramd1a, Urb1, Ncor2, Srp72, Trib3, Dipk1b, Cinp, Stab1, Spmip4,
Vps9d1, Ddo, Pik3c3, Allc, Tom1, Mfap3, Antkmt, Btf3l4, Slc40a1, Ugdh, Pkn1, Tial1, Prrg2, Cpb1, Polrmt, Ktn1, Washc5, Usp34, Ephx2, Cyb561d1, F11r, Dab2, Khdc3, Ap3d1, Reep5,
Ranbp17, Paqr8, Sptbn5, Shank1, Efcab7, Plxnb2, Zfp582-ps1, Nup42, Slc27a3, Bsg, Naxd, Kif20a, Spindoc, Tyro3, Mctp1, Abcb5, Sdsl, Gemin5, Rabep1, Cnot3, Rpusd3, Fnip2, Senp6, Klc3, Tle1,
Dnah14, Esyt2, Arhgap21, Sectm1a, Ccdc7b, Grwd1, Ska3, Caprin1, Pde8a, Tbccd1, Nol11, Sugt1, Lrch4, Tsc22d2, Asb4, Slc38a6, Fnip1, Fam227b, Rbm48, Ift52, Rabggta, Mrps27, Tmem106c, Atg9b, Brf1,
Pam, Adamts6, Ncln, Glt8d1, Ppp1r18, Kat8, Usp49, RT1-DMb, Gpatch1, Shisa4, Mok, Prkdc, Ptpn13, Sppl3, Ecd, Rbm19, Nudt14, Get4, Tbc1d31, Sap30bp, Polr3c, Ssc5d, Ppme1, Nhlrc3, Rgs7,
Pin1, Zfp697, Orm1, Usp5, Ubr2, Ireb2, Smim13, Slc37a3, Gtpbp4, Zc3h7a, Nup50, Phkb, Adck2, Lrfn3, Arhgef18, Znrf3, Nherf1, Fahd1, Zfp518a, Wasl, Kcnh3, Strc, Cpne7, Chd1, Prkar1a,
Fbrs, Ambra1, Cdca4, Tnip1, Acad9, Asphd2, Fhip2b, Noc3l, Neurl4, Adamtsl5, Ube3c, Arhgef40, Kazn, Lsp1, Polr3h, Sirt5, Scamp4, Kiaa1191, Gosr1, Ocrl, Nae1, Dlg2, Ctsc, Ccnf, Fank1,
Lyzl1, Spag8, Mppe1, Golga4, Bach1, Chtf18, Focad, Vav2, Wdr44, Neu3, Kif16b, Smarcd3, Cntn4, Pdia3, Eif2ak4, Rps6ka1, Rhd, Tnfrsf25, Acot11, Ulk1, Fer, Batf3, Phykpl, Itgax, Tiam1,
Slc2a4, Mrpl3, Cdkl3, Ninl, Podn, Pkmyt1, Tasor, C2cd2, Plxna3, Fh, Rps27l, Iqgap3, Map1s, Afg2b, Ttc38, Prb3, Ppp1r10, Ppfia3, Glipr2, Il3ra, Kcnj2, RT1-CE16, C5h1orf174, Ccdc149, Pcnx2,
Ptprh, Atp13a1, Zim3, Ankrd16, Mvd, Selenof, Ino80e, Ubxn1, Mast4, Itpr3, Igfn1, Tekt5, Adam2, Herc2, Ptbp1, Tbrg4, Fam234a, Maz, Cetn3, Tnfaip8l1, Gtf3c1, Qtman, Men1, Papola, Ascc3,
Utp18, Aldh3a2, Ruvbl2, Rnft2, Tkt, Igsf5, Itgb1, Usp32, Zfp598, Col13a1, Pigk, LOC102547287, Eci1, Cdk12, Gbp3, Tex15, Zfpm1, Thap12, Vwa5b2, Dhcr24, Uhrf1, Fanci, Cct6a, Kif1b, Ly86,
Vps50, Farp2, Atxn2l, Cyp20a1, Hmmr, Amdhd2, Usp21, Esyt1, Strn, Cntn3, Nrk, Micall2, Dnah17, Pgbd1, Mia3, Sardh, Hyal1, Swt1, Dalrd3, Sppl2b, Zcchc14, Faxdc2, Cmip, Srm, Acsbg1,
Gcnt1, Slc17a3, Abcg1, Sfxn1, Grik4, Rai1, Uaca, Scml4, Mcm6, Sfxn4, Acap3, Dazap2, Gckr, Zfp574, Creld1, Ralgps1, Atp1a3, Smyd4, Vps13c, Cdk2ap2, Ubr5, Helt, Eme2, Utp20, Wwc1,
Cchcr1, C19h19orf53, Otulinl, Fbrsl1, Mrps18b, Eml2, Macrod2, Kpna2, Helz2, Erc1, Hook2, Cd44, Atp5pf, Cbx3, Nr4a2, Pola2, Pcnx1, Armc5, Vwf, Vps13a, Sertad3, Mtrex, Tmem209, Atp2b4, Nacad,
Fbxw7, Ppargc1b, Gtf3c3, Kif26b, Rad23b, Cdkn2a, Ticrr, Qrich2, Phgdh, Atp9b, Wdr90, Sgsm2, Spata25, Cdh24, Myo1b, Lrp1b, Wdfy4, Arrb2, Hsp90aa1, Fbxl6, Ubap2, Rhot2, Dele1

Disease: Hereditary Adrenocortical Carcinoma
Identifier: DOID:9005024
Synonyms: ADCC
Parent terms: is a adrenocortical carcinoma
